Dunaliella salina: curated Gene Ontology annotations
Source: UniProt-GOA
Evidence codes: ISS sequence or structural similarity

cytoplasm (cellular component, GO:0005737)
- RPL5 (Large ribosomal subunit protein uL18): located in, ISS

nucleus (cellular component, GO:0005634)
- RPL5: located in, ISS
